Gene list: SIN3A A549 hg19
Species: Homo sapiens
Database: Enrichr library ENCODE TF ChIP-seq 2015
Set type: target genes near binding peaks of a transcription factor in ChIP experiments
Resource: http://genome.ucsc.edu/ENCODE/downloads.html

Genes (1628):
AAAS, AAK1, AAR2, AARSD1, AATF, ABCA1, ABCA17P, ABCD4, ABHD17B, ABHD4, ABHD5, ABT1, ACAD10, ACADSB, ACBD5, ACOT8, ACOX3, ACP2, ACSL3, ACTR3, ACTR6, ADAT2, ADPRM, ADPRS, AFG2A,
AGAP2-AS1, AGBL3, AGK, AGTRAP, AKIRIN2, ALAD, ALDH6A1, ALDOA, ALG10B, ALG2, ALG3, ALG8, ALKBH1, AMD1, AMDHD2, AMN1, ANAPC10, ANAPC13, ANAPC16, ANAPC2, ANKFY1, ANKRA2, ANKRD1, ANKRD40, ANKRD46,
ANKZF1, ANP32E, ANXA1, AP3B1, AP4B1, AP4M1, AP5M1, AP5Z1, APBB3, APEX1, APOLD1, APPL2, APTX, AQR, AREL1, ARFIP2, ARL6IP1, ARL6IP5, ARL8B, ARMC1, ARMC7, ARMCX5-GPRASP2, ARPC1A, ARPP19, ASB16-AS1,
ASB6, ASB8, ASH2L, ATAD1, ATAD2, ATE1, ATF1, ATF7, ATG13, ATG14, ATG16L1, ATG2A, ATIC, ATP5MC3, ATP5MG, ATP5MJ, ATP5MK, ATP6V0D1, ATP6V0E1, ATP6V1C1, ATP6V1G1, ATP6V1H, ATR, AURKA, AZIN1,
B3GALT4, B9D2, BBS1, BBS10, BBS12, BBS4, BBS5, BCAT2, BCS1L, BDNF-AS, BDP1, BFAR, BIRC3, BIRC5, BIRC6, BLCAP, BLOC1S1, BLOC1S1-RDH5, BLOC1S2, BLZF1, BNIP1, BNIP3L, BORCS5, BORCS7, BORCS7-ASMT,
BPNT1, BRAP, BRD9, BRF2, BRMS1, BRPF1, BTBD10, BTD, BTF3, BTG1, BUB1B, BUD31, BYSL, BZW2, C10orf88, C12orf43, C12orf57, C17orf75, C19orf48P, C1QBP, C1RL, C20orf96, C22orf23, C2CD5, C5orf15,
C6orf52, CACYBP, CALCOCO1, CALM1, CALM2, CAMK2D, CAMLG, CAMTA2, CAND1, CAP1, CARS1, CASC3, CCAR2, CCDC121, CCDC137, CCDC150, CCDC174, CCDC191, CCDC34, CCDC40, CCDC43, CCDC57, CCDC61, CCDC77, CCDC80,
CCDC9, CCNA2, CCNB1, CCNC, CCND1, CCT3, CCT6B, CD2BP2, CD55, CD68, CD8A, CDC20, CDC25A, CDC37, CDC37L1, CDC42EP3, CDC6, CDC73, CDCA5, CDCA7, CDCA8, CDIPT, CDK1, CDK10, CDK11A,
CDK11B, CDK12, CDK2AP2, CDK5RAP1, CDK7, CDKL3, CEBPZ, CENPE, CENPH, CENPK, CENPU, CENPW, CEP126, CEP290, CEP55, CERT1, CFAP119, CFAP210, CFAP298, CFAP410, CFAP43, CFAP61, CFAP65, CFAP69, CGGBP1,
CHCHD2, CHCHD5, CHMP1A, CHMP1B, CIAO3, CIAPIN1, CIP2A, CIRSR, CISD1, CITED2, CKS2, CLCN7, CLEC16A, CLNS1A, CLTA, CNOT10, CNST, COA1, COA3, COA4, COA5, COA6, COASY, COG7, COG8,
COIL, COMMD1, COMMD2, COMMD4, COMMD9, COPB1, COPE, COPS2, COPS7B, COQ10A, COQ4, COQ5, COQ7, COQ9, COX10, COX11, COX15, COX16, COX19, COX5A, COX6A1, COX7A2L, COX7B, COX8A, CPSF1,
CPSF2, CRADD, CREBL2, CREBZF, CRK, CRLF3, CRLS1, CRTC2, CSNK1G1, CSPP1, CSTF1, CSTF3, CTDSPL2, CTNNB1, CTR9, CTU2, CUEDC2, CUL2, CUTC, CWC25, CWF19L1, CYB561D1, CYB5B, DBI, DCAF10,
DCAKD, DCDC1, DCP1A, DCPH1, DCTN1, DCTN5, DCTN6, DDB1, DDIAS, DDTL, DDX18, DDX19A, DDX21, DDX46, DDX47, DDX51, DEDD2, DENND4B, DENR, DET1, DGAT1, DHDDS, DHPS, DHRS1, DHRS13,
DHX34, DHX37, DHX57, DHX8, DIDO1, DIMT1, DLGAP1-AS1, DLGAP5, DLST, DMAP1, DNAAF11, DNAI7, DNAJA3, DNAJB9, DNAJC24, DNLZ, DNMT3A, DNTTIP2, DPAGT1, DPCD, DPH2, DPH3, DPH7, DPM1, DPP3,
DPY30, DRAP1, DRC2, DRC4, DRG2, DSTN, DSTYK, DTL, DTWD1, DUS2, DYNC2I1, DYNC2LI1, DYNLRB2, DZANK1, DZIP3, E2F3, E2F6, EAF1, ECD, ECE2, EDC3, EDC4, EEF1A1, EEF1B2, EEF2,
EFCAB10, EFCAB7, EFHD1, EFL1, EIF1AD, EIF2A, EIF2B1, EIF2B3, EIF2S3, EIF3E, EIF3F, EIF3H, EIF3K, EIF3M, EIF4A3, EIF4E2, EIF4EBP3, EIF5A, EIPR1, ELAC2, ELF3, ELP2, ELP3, EMC1, EMC4,
EMC7, EME1, ENDOG, ENDOV, ENO4, ENTR1, ENY2, EOLA1, EP400, EPCIP-AS1, EPHA2, ERBIN, ERCC5, EREG, ERG28, ERGIC2, ERI1, ERLEC1, ERLIN1, ERP44, ESCO1, ESF1, ESPL1, ETFA, ETFRF1,
EXD2, EXD3, EXO1, EXOC5, EXOC7, EXOSC2, EXOSC3, EXOSC4, EXOSC6, FAAP24, FAM114A2, FAM149B1, FAM185A, FAM216A, FAM220A, FAM32A, FANCG, FANCM, FARSB, FASN, FASTKD4, FASTKD5, FAU, FBF1, FBXL13,
FBXL6, FBXO28, FBXO31, FBXO32, FBXO36, FBXO46, FBXO48, FBXW8, FBXW9, FCF1, FDPS, FDX2, FEN1, FGF7P6, FIBP, FIGN, FKBP14, FLII, FN3KRP, FNTB, FOS, FOSL1, FOXJ1, FRA10AC1, FRAT2,
FRG1, FRS2, FSAF1, G2E3, GADD45A, GALE, GALK2, GAR1, GARIN5A, GARS1, GATAD1, GATC, GBA1, GBF1, GCC2, GEMIN6, GFM1, GFM2, GHITM, GIN1, GINS1, GINS3, GJA1, GLB1L, GLOD4,
GLRX, GMPPA, GNPAT, GNPTG, GNS, GOLGA1, GOLGB1, GOLPH3L, GOSR1, GOSR2, GPALPP1, GPAM, GPATCH3, GPATCH4, GPHRB, GPRASP3, GRB2, GRPEL1, GRWD1, GSTCD, GTF2A2, GTF2B, GTF2H1, GTF2H2, GTF2H3,
GTF3C3, GTPBP10, GTPBP8, H1-10, H1-10-AS1, H2AC12, H2AC17, H4C1, H4C11, H4C12, H4C13, H4C9, HARS1, HARS2, HAUS4, HAUS5, HAX1, HEATR1, HEATR5B, HECTD3, HELB, HELQ, HERC1, HES1, HEXA-AS1,
HIBADH, HIF1A, HIF1AN, HIGD2A, HIGD2B, HINT3, HMG20A, HMGXB3, HNRNPA0, HNRNPA1L2, HNRNPAB, HNRNPK, HOXC13, HROB, HSD17B11, HSP90B1, HSPA8, HSPH1, HTRA2, HUS1, IARS1, IDH3B, IER3, IFT172, IFT38,
IFT56, IFTAP, IGHMBP2, IK, IKZF5, IL11RA, IMP4, ING4, INKA2, INO80B, INO80B-WBP1, INTS1, INTS10, INTS12, INTS5, INTS7, IQGAP3, IRAG1-AS1, IRF9, IRGQ, ISCA1, ISG20, IST1, ISY1, ISY1-RAB43,
JMJD4, JPX, KANSL3, KARS1, KAT5, KAT6A, KATNBL1, KCTD10, KCTD5, KDM5B, KDM5C, KDM8, KHDC4, KIAA0319L, KIAA0825, KIAA1143, KIF11, KIF14, KIF15, KIF18B, KIF20A, KIF20B, KIF23, KIF2C, KIF4A,
KIFBP, KLF10, KLF7, KLHL12, KLHL20, KLHL28, KPNA6, KPNB1, KRR1, KRTCAP2, KYNU, LACTB2, LAMP1, LAMTOR1, LAMTOR2, LAPTM4A, LARS2, LBH, LDAH, LDHA, LDLR, LENG9, LIAT1, LIN52, LINC-PINT,
LINS1, LLPH, LMAN2, LMNB1, LOC100128126, LOC100128164, LOC100129794, LOC100130581, LOC100130950, LOC100131067, LOC100132356, LOC100134713, LOC100270746, LOC100286844, LOC100287042, LOC100288428, LOC100289178, LOC100289561, LOC100294362, LOC100499227, LOC100505676, LOC100505783, LOC100505854, LOC100506233, LOC100506713,
LOC100506804, LOC100507266, LOC100507300, LOC100507495, LOC100507564, LOC100630923, LOC145783, LOC147727, LOC151009, LOC219347, LOC253039, LOC283050, LOC283922, LOC285074, LOC387647, LOC401980, LOC647979, LOC654342, LOC728407, LOC728613, LOC728752, LOC729852, LOH12CR2, LONP2, LRRC49,
LRRC59, LRSAM1, LSM3, LUC7L3, LURAP1L, LYSMD1, LZTFL1, MAD2L1, MAGOH, MAGOHB, MAIP1, MAK16, MAML3, MAN1B1, MAP1LC3B, MAP2K2, MAPK1IP1L, MAPK7, MARCHF8, MARS1, MATCAP2, MAX, MBTPS2, MCCC1, MCEE,
MCM10, MCM3, MCOLN1, MCRS1, MDC1, MDH2, MDM4, MDP1, MED1, MED10, MED18, MED20, MEF2A, MELK, MEPCE, METAP2, METTL1, METTL25, METTL2A, METTL2B, METTL6, MFAP3, MFSD1, MGAT2, MGME1,
MICU1, MIEF2, MIEN1, MIPEP, MIR1538, MIR1539, MIR3175, MIR3178, MIR3652, MIR3655, MIR4470, MIR4519, MIR4521, MIR4738, MIS18BP1, MKRN2, MLF2, MMADHC, MMUT, MNAT1, MNS1, MOB1A, MOK, MON2, MORN2,
MORN5, MPHOSPH10, MPI, MPLKIP, MPV17, MRM3, MRPL10, MRPL20, MRPL21, MRPL24, MRPL27, MRPL30, MRPL33, MRPL34, MRPL35, MRPL38, MRPL40, MRPL43, MRPL44, MRPL46, MRPL48, MRPL49, MRPL58, MRPS11, MRPS12,
MRPS14, MRPS18C, MRPS23, MRPS25, MRPS26, MRPS27, MRPS28, MRPS31, MRPS34, MRPS35, MRPS7, MRTO4, MSH2, MTERF1, MTERF4, MTF1, MTF2, MTFR2, MTIF2, MTMR9, MTRFR, MUS81, MVP, MXI1, MYOCD,
MYOF, NAGPA, NAPA, NASP, NAT10, NAT9, NBAS, NCAPG, NCAPH2, NCBP3, NCOA4, NDOR1, NDRG1, NDUFA2, NDUFA7, NDUFAF1, NDUFAF7, NDUFB10, NDUFB3, NDUFS3, NDUFV1, NECAP1, NEIL3, NEK10, NEK4,
NEK9, NEMF, NET1, NEU1, NEURL2, NFAT5, NFE2L2, NFIA, NFKB2, NHP2, NIF3L1, NKAP, NKIRAS2, NLE1, NME1, NME1-NME2, NME7, NMRAL2P, NOC3L, NOC4L, NOL10, NOL12, NOL6, NOL8, NOL9,
NOM1, NOP10, NOP14, NOP53, NOP56, NOP9, NOPCHAP1, NOSIP, NPLOC4, NPM3, NR1D1, NR1H2, NRBP1, NSA2, NSL1, NSMCE2, NSRP1, NSUN3, NSUN5P1, NSUN5P2, NSUN6, NUDCD3, NUDT13, NUDT5, NUDT6,
NUF2, NUFIP1, NUFIP2, NUMB, NUP107, NUP155, NUP205, NUP214, NUP54, NUP88, NXF1, OAZ1, OFD1, OGA, OGFOD1, OGT, OPA1, ORC5, ORC6, OSCP1, OSER1, OSGEP, OSR2, OTUD7B, PABIR3,
PABPC1, PAIP2, PALB2, PAPOLG, PARG, PARL, PARP1, PARPBP, PBK, PCLAF, PCNX4, PCYT1A, PDCD11, PDCD6, PDCD6IP, PDCD7, PDE7B, PDXDC2P, PDZD11, PEBP1, PER1, PET117, PEX12, PEX16, PEX19,
PEX3, PEX39, PFAS, PFDN4, PFDN5, PGAP3, PHOSPHO2, PHOSPHO2-KLHL23, PIAS1, PIERCE1, PIGG, PIGL, PIH1D1, PILRB, PKMYT1, PLEKHM3, PLK1, PLS1, PMAIP1, PMF1, PMF1-BGLAP, PMM2, PMPCA, PMS2, PNISR,
PNMA1, PNO1, PNPO, PNPT1, POFUT4, POLA1, POLD1, POLD3, POLDIP2, POLE, POLG2, POLH, POLL, POLQ, POLR1C, POLR1F, POLR2C, POLR2F, POLR2H, POLR2J3, POLR2J4, POLR2K, POLR3A, POLR3C, POLRMT,
POMZP3, POP5, POP7, POR, PPAT, PPCDC, PPHLN1, PPM1B, PPP1CC, PPP1R14A, PPP1R15B, PPP2R3B, PPP2R5E, PRCC, PRIM1, PRKAB2, PRKAG1, PRMT3, PRMT5, PRMT7, PRORSD1P, PRPF18, PRPF19, PRPF3, PRPF6,
PRPSAP1, PRPSAP2, PSAP, PSMA4, PSMA6, PSMB1, PSMB4, PSMB7, PSMC3, PSMD13, PSMD4, PSMD5, PSMD9, PSME3, PTCD2, PTP4A1, PTPN11, PTPN6, PUF60, PUS1, PYCR2, PYGO2, QRICH1, QTRT1, R3HCC1,
RAB11A, RAB14, RAB18, RAB34, RAB4B, RAB4B-EGLN2, RAB5B, RABEPK, RABGGTB, RABL2A, RABL2B, RACK1, RAD23A, RAD50, RAD51B, RAD54B, RAD54L, RAD9B, RANBP6, RANGRF, RARS1, RASAL2, RBL1, RBM14, RBM14-RBM4,
RBM19, RBM25, RBM28, RBM34, RBM4, RBM45, RBM48, RBM8A, RBSN, RCC1, RECQL, REEP4, REL, REXO4, RFT1, RFWD3, RFX3, RFXANK, RGS9BP, RHOB, RIMOC1, RIN1, RINT1, RIOX1, RMND1,
RMRP, RNASEK, RNASEK-C17orf49, RND1, RND3, RNF114, RNF121, RNF141, RNF145, RNF166, RNF216P1, RNF25, RNF34, RNFT2, RNPC3, RNU11, RNU12, ROPN1L, RPF2, RPGRIP1L, RPH3AL, RPL10A, RPL12, RPL13, RPL22L1,
RPL23A, RPL24, RPL26L1, RPL29, RPL3, RPL30, RPL32, RPL34, RPL36AL, RPL37A, RPL39, RPL4, RPL5, RPL7A, RPL7L1, RPPH1, RPRD1B, RPS13, RPS15, RPS15A, RPS17, RPS19, RPS20, RPS24, RPS25,
RPS27, RPS28, RPS3A, RPS6, RPS6KB2, RPS7, RPS8, RPTOR, RPUSD4, RRM1, RRN3, RRP15, RRS1, RSL1D1, RSL24D1, RSRC1, RSRC2, RSRP1, RTF2, RTL8C, RTTN, RUMY2, RUNDC1, S100PBP, SACK1D,
SAMD15, SAP30BP, SARS2, SART1, SAXO2, SBDSP1, SCAF11, SCAND2P, SCARNA2, SCFD1, SCFD2, SCNM1, SCO1, SCRN3, SCYL3, SDAD1, SDCCAG8, SDF2, SDHAF1, SDHAF2, SDHC, SEC13, SEC23B, SEC23IP, SEC24C,
SECISBP2, SECISBP2L, SELENOH, SELENOI, SESN1, SETDB1, SF3A3, SF3B1, SF3B5, SFPQ, SGO1, SGO2, SHF, SHKBP1, SIRAL1, SIRT2, SIRT4, SKIC8, SLC12A2-DT, SLC25A19, SLC25A3, SLC25A38, SLC25A51, SLC30A5, SLC30A6,
SLC33A1, SLC35A3, SLC35B4, SLC36A1, SLC38A12, SLC38A6, SLC38A7, SLC39A11, SLC39A9, SLC45A4, SLC52A2, SLC7A6OS, SLF2, SLIRP, SLX1B, SMARCAL1, SMC2, SMC4, SMG5, SMG8, SMIM26, SMYD5, SNAI1, SNAR-A1, SNAR-A10,
SNAR-A11, SNAR-A12, SNAR-A13, SNAR-A14, SNAR-A2, SNAR-A3, SNAR-A4, SNAR-A5, SNAR-A6, SNAR-A7, SNAR-A8, SNAR-A9, SNAR-C4, SNF8, SNHG12, SNHG3, SNHG5, SNHG6, SNORA17A, SNORD12C, SNORD25, SNORD60, SNRNP200, SNRNP70, SNRPA1,
SNRPB2, SNRPF, SOCS4, SOX13, SOX4, SPAG16, SPATA17, SPATA33, SPATA41, SPCS2, SPEF1, SPEF2, SPG21, SPNS1, SPOUT1, SPRTN, SPRY4, SPRYD4, SPTLC1, SRBD1, SREK1IP1, SRFBP1, SRGAP1, SRP19, SRP9,
SRRM3, SRSF3, SRSF4, SRSF5, SRSF9, SSBP1, SSNA1, SSR3, STAG3L3, STK11IP, STK16, STK36, STOML2, STX16, STX16-NPEPL1, STX18, STX6, STX8, STYXL1, SUCLG1, SUPT4H1, SUPT5H, SUPT6H, SUPT7L, SURF6,
SYF2, SYNRG, TACO1, TAF11, TAF13, TAF1A, TAF1B, TAF1C, TAF2, TAF5, TAMM41, TARBP2, TARS1, TARS2, TATDN3, TBC1D13, TBC1D15, TBCE, TBK1, TBX2, TCF7L2, TCHP, TCP11L2, TCTN2, TDG,
TEAD1, TEDC1, TEPSIN, TERC, TERF2IP, TEX9, TFPI2, TGFBR2, THADA, THAP1, THAP5, THOC5, THSD1P1, TIA1, TIGAR, TIGD1, TIMM10, TIMM10B, TIMM17A, TIMM23, TIMM29, TIMM9, TIMMDC1, TIPIN, TK1,
TKFC, TLCD1, TLE4, TM4SF1, TM7SF2, TM9SF1, TMA16, TMCO1, TMEM101, TMEM138, TMEM160, TMEM167B, TMEM170A, TMEM175, TMEM179B, TMEM18, TMEM203, TMEM208, TMEM222, TMEM258, TMEM267, TMEM41A, TMEM69, TMEM79, TMEM94,
TMSB10, TMSB4X, TOMM20, TOMM5, TOMM70, TOR1A, TPD52L2, TPH2, TPP1, TPRKB, TRA2A, TRAPPC2, TRAPPC2L, TRAPPC4, TRIAP1, TRIM16L, TRIM37, TRIM4, TRIM52, TRIM6-TRIM34, TRIP11, TRIP13, TRIP4, TRMT1, TRMT13,
TRMT44, TRMT5, TRMT6, TRMT61B, TRNP1, TROAP, TRPM7, TRUB2, TSC1, TSC22D4, TSEN2, TSFM, TSG101, TSLIG1, TSLIG3C, TSN, TSNAX, TSNAX-DISC1, TSPAN31, TSR3, TTC1, TTC23L, TTC27, TTC31, TTC32,
TTC4, TTF1, TTI1, TTLL13, TTLL5, TTPAL, TUBB4B, TUBD1, TUBG2, TUBGCP5, TUFM, TUFT1, TVP23B, TWNK, TXNRD1, TYSND1, TYW2, U2AF2, UBB, UBE2B, UBE2D3, UBE2L6, UBOX5, UBQLN1, UBXN1,
UCHL1, UCKL1, UEVLD, UGGT1, UHRF2, ULK4, UNC45A, UNC50, UNC93B1, UPP1, UQCC3, UQCC6, UQCRQ, URM1, UROD, USB1, USE1, USP2, USP30, USP32, USP37, USP48, USPL1, UTP18, UTP20,
UTP25, UTP6, VAMP1, VEZT, VGF, VMA12, VMP1, VPS13C, VPS18, VPS25, VPS29, VPS33A, VPS41, VPS50, VPS51, VPS53, VPS72, VPS9D1, VRK3, VTA1, VTI1A, VTRNA1-1, VTRNA1-2, VTRNA1-3, WARS1,
WASH7P, WASHC2A, WASHC2C, WASHC2EP, WASHC5, WBP11, WBP1L, WDFY1, WDHD1, WDPCP, WDR24, WDR31, WDR35, WDR4, WDR48, WDR53, WDR90, XPC, XRCC1, XRCC2, XRCC6, XRRA1, XTBD1, YIPF2, YJU2,
YME1L1, YWHAE, ZBTB11, ZBTB4, ZBTB40, ZBTB6, ZC3H10, ZC3H11A, ZC3HC1, ZCCHC9, ZCRB1, ZDHHC6, ZER1, ZFC3H1, ZFPL1, ZFYVE1, ZFYVE26, ZKSCAN4, ZMAT2, ZMPSTE24, ZNF140, ZNF180, ZNF205, ZNF207, ZNF221,
ZNF224, ZNF225, ZNF226, ZNF23, ZNF235, ZNF251, ZNF252P, ZNF252P-AS1, ZNF26, ZNF268, ZNF276, ZNF286A, ZNF286B, ZNF3, ZNF34, ZNF343, ZNF350, ZNF394, ZNF408, ZNF45, ZNF461, ZNF480, ZNF503, ZNF565, ZNF566,
ZNF569, ZNF573, ZNF575, ZNF587, ZNF594, ZNF622, ZNF629, ZNF655, ZNF669, ZNF689, ZNF696, ZNF707, ZNF766, ZNF770, ZNF771, ZNF778, ZNF780A, ZNF786, ZNF805, ZNF830, ZNHIT2, ZNHIT3, ZNRF2, ZSCAN21, ZSWIM3,
ZSWIM6, ZSWIM8, ZWINT
